resistance to chemicals: increased (beta-lapachone)
Saccharomyces cerevisiae S288C, Saccharomyces Genome Database phenotype annotations

Parent terms: is a resistance to chemicals: increased

Genes whose perturbation gives this phenotype (2):
- HSP30 (Hsp30p): null, classical genetics PMID:25241291
- RIF2 (Rif2p): null, classical genetics PMID:25241291
